Disease: B cell deficiency
Species: Xenopus tropicalis
Database: Alliance of Genome Resources disease annotations
Description: A primary immunnodeficiency disease that is caused by a lack of infection-fighting antibody producing B cells (immunoglobulins) or B cells that are not functioning properly.
Identifier: DOID:2115
Synonyms: B cell (antibody) deficiencies; immunoglobulin heavy chain deficiency; immunoglobulin heavy chain deletion
Parent terms: is a primary immunodeficiency disease
Child terms with annotated genes: immunoglobulin alpha deficiency (3); immunodeficiency 62 (1); immunodeficiency 61 (1); agammaglobulinemia (41); hyperimmunoglobulin syndrome (15); selective immunoglobulin deficiency disease (19)
Evidence codes: IEA electronic annotation

Associated genes (2):
- top2a (DNA topoisomerase II alpha): implicated via orthology, IEA based on TOP2 (Sce)
- top2b (DNA topoisomerase II beta): implicated via orthology, IEA based on TOP2 (Sce), TOP2B (Hsa)

Further genes annotated to more specific terms (59):
stat3 hyou1 LOC116406860 stat6 XB5734592 fcrla sh3kbp1 LOC116406858 dock8 ifng sel1l LOC100494132 ikzf1 blnk icos ada arhgef1 il6r pik3r1 tyk2 il4r il21r irf2bp2 LOC100494460 stat3.2
ikbkg tcf3 nfkb1 fcgr1 tnfrsf11a znf341 mhc2-dab dclre1c ctla4 pecam1 aicda XB5960289 cd79b ms4a1 fcrlb il6st nfkb2 mbl2 cd19 sec61a1 c4bpa.2 LOC105948365 cd40lg prkcd slc39a7
cd79a btk cd40 cd81 lrrc8a lrba spi1 ada.2 ung
